Organism: Saccharomyces cerevisiae S288C
Source: Saccharomyces Genome Database phenotype annotations

Genes whose perturbation gives this phenotype (3):
- MGE1 (mitochondrial nucleotide exchange factor MGE1): overexpression, classical genetics, 20 μg fluconazole PMID:28720726
- SPF1 (ion-transporting P-type ATPase SPF1): null, classical genetics, significant reduction in total lanosterol, resulting in an ~4-fold greater ergosterol-to-lanosterol  PMID:30785834
- CAB1 (pantothenate kinase): reduction of function, classical genetics, minimal medium supplemented with 100 μm pantothenic acid | p, significant reduction in the levels of lanosterol compared to wt PMID:31409644

Phenotype: chemical compound accumulation: decreased (lanosterol)
Parent terms: is a chemical compound accumulation: decreased
